# PD132049

Organism: Homo sapiens
Source: Probes & Drugs

Targets (4):
- ALDH1A1 (aldehyde dehydrogenase 1 family member A1): biochemical pActivity 4.85
- HPGD (15-hydroxyprostaglandin dehydrogenase): biochemical pActivity 4.5
- HSD17B10 (hydroxysteroid 17-beta dehydrogenase 10): biochemical pActivity 4.45
- KDM4E (lysine demethylase 4E): biochemical pActivity 4.8
